ZNF174 (zinc finger protein 174)
Homo sapiens, ChEA3 tissue library, prostate

Content: genes co-expressed with the factor in samples of this tissue

Co-expressed genes (300):
SMIM10L2B, C16orf46, RP11-611O2.3, NBEAP3, RP11-104G3.2, RP11-111F5.5, KDM8, SYNJ2BP-COX16, ZNF57, RP11-27I1.4, LA16C-306E5.2, MDP1, RPS4XP16, DHRS4, TP53TG3D, ZKSCAN2, FLVCR2, MRPS31P4, FAM86FP, BRD3OS, RP11-50E11.2, DUXAP8, MRPL46, MIPEPP3, TZMP1,
TEN1, SMIM10L2A, ZNF137P, FAM91A3P, POLDIP2, NRN1L, IQCH, RP11-453E17.3, RP11-231C14.6, SPDYE12, FBP2, OBI1, SMURF2P1, SLC30A5, RP11-340E6.1, SCAMP1, KLRA1P, PAIP2, VMA12, PIK3R6, TDH, NDUFV2P1, PRAC2, RP11-81A22.5, AC093724.2,
ADPRHL1, RHOXF1P1, RP3-461F17.3, SULT1A2, ENDOU, TEX21P, RP11-73B2.6, RP11-795F19.5, ZSCAN32, RP11-214K3.25, LRRC37A6P, FAM86HP, AP000304.12, RP11-77K12.5, RP11-266K4.1, ZNF205, ZCCHC18, ESRRAP2, WASHC2FP, NEURL4, OR5BK1P, OVCA2, RP11-727A23.1, TCP10L, ACKR5,
CR848007.2, TEX12, RP11-702H23.2, ANTXRL, UNC119B, DFFBP1, FAM86KP, VPS11, RP11-123K3.4, PPP1R2, RP11-508N22.9, RP11-69H7.2, PTCHD3P1, TIRAP, OR5BT1P, RP11-551L14.8, AP002884.2, ABCC6P1, UBE2Q2P16, FAM90A1, UBE2Q2P6, RP11-885B4.2, ZC3H10, RP11-369J21.13, BMS1P7,
CTD-2547E10.6, ATG101, PCBP2, AC010642.2, C14orf180, RFPL1, SNAPC5, AC004381.8, NME2P1, RP11-1281K21.2, TBC1D26, BMS1P21, REP15, ADGRG3, ATE1OSP, SMIM2, GOLGA8M, IFNG, FAM187B2P, CWC15, CCDC196, ANKRD62P1, NPIPA8, RP11-182J1.14, RPL7P42,
STAC3, BCRP7, HNRNPA1P62, LINC03124, PTMAP3, TSTD3P, FAM187A, TUBBP5, DRICH1, OR8T1P, PARP16, OR6E1P, ADAM21, SPTLC1P1, PRPF18, GS1-114I9.3, RP11-403P17.5, AL365273.1, RP11-505K9.4, RP11-844P9.2, LINC00674, PTP4A1P6, ZFP90, RP11-536C10.12, RBFA,
CSPG4P13, RP11-382B18.5, RAB40AL, PFN1P3, AC092835.2, RP11-343C2.7, GOLGA2P8, RP11-74M13.5, RP11-343C2.9, RP11-262H14.11, RP11-506K19.1, UBE2Q2P11, ZNF550, C15orf61, RP11-23J9.6, RP11-586K12.13, ALG10, GAPDHS, RP11-741G21.1, TSSK2, MBLAC1, CTD-2313N18.7, ZBTB45P1, HNRNPCP2, PARG,
CSH2, RP11-193F5.4, ABHD16A, FRG2KP, RPL23AP64, GLUD1P6, REG3A, FAM238A, RP11-215A19.2, CHST4, CTD-2331H12.8, AC025263.3, PYY2, RP5-937E21.8, RP11-756A22.7, ALPI, RP11-141C7.5, DEFB109D, AC073135.8, CICP6, IMPA1P1, RP11-98L12.2, RP11-15B24.3, AC090774.2, ZCCHC12,
RP4-614O4.11, IGKJ2, RP11-404P21.9, RP11-342A23.1, LA16C-60G3.6, RNF2P1, CSH1, ZNRF2P2, PGA5, RP1-172N19.1, RP11-145E5.5, RPL23AP11, WFIKKN2, PPP1R2P1, CTD-2649C14.1, DEFB131A, KRT8P47, RPS9P1, XX-FW81066F1.2, DGKK, ACSM5P1, UGT2A3, RP11-536C10.20, RP11-433C9.3, MRPS31,
AC005779.2, KRTAP5-2, RP11-192I24.1, RP11-605P22.1, SIGLEC22P, RP11-475I24.9, RPL23AP2, RP11-98L5.5, AC007228.8, LIAT1, RP11-1221G12.2, DEFB109B, AC055876.1, IGHE, MLEC, RP11-106M3.2, BMS1P3, PARP4P3, RP13-210D15.4, FIGNL2, RP11-727A23.8, RBMY2BP, RP11-303G3.6, CCDC33, RCL1,
NINJ2, TSPEAR, IGKJ1, HSFY2, IL21, EEF1DP2, TBC1D14, NOL12, CDRT15P1, ANTXRLP1, CLDN34, LRRC37A15P, CTD-2285G11.1, SVIL2P, ANKFN1, ENPP7P7, AC023908.1, RP11-403I13.4, RP11-346J10.2, RP11-755J8.1, INCA1, RP13-228J13.10, FAM74A3, CSPG4P5, PTMAP4,
ACOT6, RP11-407P15.1, RP11-403F21.4, RP11-481L19.3, HMGN2P27, RP11-474N8.9, RP11-17M15.2, AP003419.11, RP4-809F18.1, AC093063.2, GOLGA2P2Y, GOLGA8O, RAB28P5, MRPL35P3, ZNF816, GS1-600G8.4, RP11-392E22.5, AP005242.1, RP11-402G3.3, ADAM20P1, AC016582.2, TRGV1, PPP1R9B, NCOR1P1, ULK4P2
